microRNA set: GO0042118 endothelial cell activation
Species: Mus musculus
Database: miEAA, miRWalk GO mature

microRNAs (5):
mmu-let-7a-5p, mmu-miR-126a-3p, mmu-miR-145a-5p, mmu-miR-15a-5p, mmu-miR-425-5p
